DrugBank Drug Targets
Organism: Homo sapiens
Source: Harmonizome
Sets of proteins targeted by drugs by manual literature curation

6-CARBAMIMIDOYL-4-(3-HYDROXY-2-METHYL-BENZOYLAMINO)-NAPHTHALENE-2-CARBOXYLIC ACID METHYL ESTER: F11
5-[4-Tert-Butylphenylsulfanyl]-2,4-Quinazolinediamine: DHFR2
N-(5-{3,4-difluoro-2-[(2-fluoro-4-iodophenyl)amino]phenyl}-1,3,4-oxadiazol-2-yl)ethane-1,2-diamine: MAP2K1
2'-Monophosphoadenosine-5'-Diphosphate: RNASE1
1-[1-(3-aminophenyl)-3-tert-butyl-1H-pyrazol-5-yl]-3-naphthalen-1-ylurea: MAPK14, SRC
Beta(2-Thienyl)Alanine: PAH
N-Acetyl-D-Allosamine: CHIT1
5-Chloro-1h-Indole-2-Carboxylic Acid [1-(4-Fluorobenzyl)-2-(4-Hydroxypiperidin-1yl)-2-Oxoethyl]Amide: PYGM
[4-({4-[(5-cyclopropyl-1H-pyrazol-3-yl)amino]quinazolin-2-yl}amino)phenyl]acetonitrile: SRC
6-[1-(3,5,5,8,8-Pentamethyl-5,6,7,8-Tetrahydronaphthalen-2-Yl)Cyclopropyl]Pyridine-3-Carboxylic Acid: RXRB
  A tetralin that has formula C24H29NO2. (Chemical Entities of Biological Interest Ontology, CHEBI_43621)
L-Threonine: SLC16A10, TARS1, TARS2, THNSL1
  An optically active form of threonine having L-configuration. (Chemical Entities of Biological Interest Ontology, CHEBI_16857)
(7R,8R)-8-(2,4,5-trifluorophenyl)-6,7,8,9-tetrahydroimidazo[1,2-a:4,5-c']dipyridin-7-amine: DPP4
Methyl-2-S-(Alpha-D-Mannopyranosyl)-2-Thio-Alpha-D-Mannopyranoside: MAN1B1
[[4-(Aminomethyl)Phenyl]Amino]Oxo-Acetic Acid,: PTPN1
5-Alpha-Androstane-3-Beta,17-Alpha-Diol: SHBG
  An androstane-3,17-diol that has formula C19H32O2. (Chemical Entities of Biological Interest Ontology, CHEBI_40836)
(2S)-N-[(3S)-1-(2-AMINO-2-OXOETHYL)-2-OXO-1,2,3,4-TETRAHYDROQUINOLIN-3-YL]-2-CHLORO-2H-THIENO[2,3-B]PYRROLE-5-CARBOXAMIDE: PYGM
2-(6-{[(3-chloro-2-methylphenyl)sulfonyl]amino}pyridin-2-yl)-N,N-diethylacetamide: HSD11B1
1-[4-(4-chlorobenzyl)-1-(7H-pyrrolo[2,3-d]pyrimidin-4-yl)piperidin-4-yl]methanamine: PKIA, PRKACA
3'-Deoxy 3'-Amino Adenosine-5'-Diphosphate: NME1
5-(5-chloro-2,4-dihydroxyphenyl)-N-ethyl-4-[4-(morpholin-4-ylmethyl)phenyl]isoxazole-3-carboxamide: HSP90AA1
N-(4-phenoxyphenyl)-2-[(pyridin-4-ylmethyl)amino]nicotinamide: KDR
METHYL 1-(4-{[(2,4-DIAMINOPTERIDIN-6-YL)METHYL](METHYL)AMINO}BENZOYL)PIPERIDINE-4-CARBOXYLATE: DHRS4L1
6-Aminohexyl-Uridine-C1,5'-Diphosphate: B4GALT1
5'-deoxy-5'-piperidin-1-ylthymidine: RNASE1
6-Deoxy-Alpha-D-Glucose: AMY2A
2-Amino-3-(3-Hydroxy-7,8-Dihydro-6h-Cyclohepta[D]-4-Isoxazolyl)Propionic Acid: GRIA2
4-[(5-{[4-(3-CHLOROPHENYL)-3-OXOPIPERAZIN-1-YL]METHYL}-1H-IMIDAZOL-1-YL)METHYL]BENZONITRILE: FNTA, FNTB, PGGT1B
Acetic Acid Salicyloyl-Amino-Ester: PTGS1
2-[5,6-BIS-(4-METHOXY-PHENYL)-FURO[2,3-D]PYRIMIDIN-4-YLAMINO]-ETHANOL: CHEK1
  A furopyrimidine that has formula C22H21N3O4. (Chemical Entities of Biological Interest Ontology, CHEBI_44921)
3-[(5s)-1-Acetyl-3-(2-Chlorophenyl)-4,5-Dihydro-1h-Pyrazol-5-Yl]Phenol: KIF11
